# PMC6547541-13059 2019 1713 MOESM2 ESM.xlsx-Betw DN-Unnamed 83

Organism: Homo sapiens
Source: Enrichr library Rummagene signatures
Set type: gene sets mined from supplementary tables of open-access papers
Resource: https://rummagene.com/

Labelled down (24):
BUD23, NFE2L2, NFYC, NPNT, PIM1, PKHD1, RELA, SLC4A2, SMO, TAF6, TCIRG1, TRAF7, TRIM31, TRIM32, TRPV4, WDR1, WDR5, WWC1, XRCC6, YAP1, ZBTB45, ZBTB7A, ZC3H12A, ZNF444

Study: PMC6547541
